# PD179819

Organism: Homo sapiens
Source: Probes & Drugs

Targets (16):
- GABRA1 (gamma-aminobutyric acid type A receptor subunit alpha1): biochemical pActivity 7.79
- GABRA2 (gamma-aminobutyric acid type A receptor subunit alpha2): biochemical pActivity 7.92
- GABRA3 (gamma-aminobutyric acid type A receptor subunit alpha3): biochemical pActivity 7.92
- GABRA4 (gamma-aminobutyric acid type A receptor subunit alpha4): biochemical pActivity 7.92
- GABRA5 (gamma-aminobutyric acid type A receptor subunit alpha5): biochemical pActivity 7.92
- GABRA6 (gamma-aminobutyric acid type A receptor subunit alpha6): biochemical pActivity 7.92
- GABRB1 (gamma-aminobutyric acid type A receptor subunit beta1): biochemical pActivity 7.92
- GABRB2 (gamma-aminobutyric acid type A receptor subunit beta2): biochemical pActivity 7.92
- GABRB3 (gamma-aminobutyric acid type A receptor subunit beta3): biochemical pActivity 7.92
- GABRD (gamma-aminobutyric acid type A receptor subunit delta): biochemical pActivity 7.92
- GABRE (gamma-aminobutyric acid type A receptor subunit epsilon): biochemical pActivity 7.92
- GABRG1 (gamma-aminobutyric acid type A receptor subunit gamma1): biochemical pActivity 7.92
- GABRG2 (gamma-aminobutyric acid type A receptor subunit gamma2): biochemical pActivity 7.92
- GABRG3 (gamma-aminobutyric acid type A receptor subunit gamma3): biochemical pActivity 7.92
- GABRP (gamma-aminobutyric acid type A receptor subunit pi): biochemical pActivity 7.92
- GABRQ (gamma-aminobutyric acid type A receptor subunit theta): biochemical pActivity 7.92
